GO term: glycolipid transfer activity
Species: Sus scrofa
Database: Gene Ontology annotations
Description: Removes a glycolipid from a membrane or a monolayer lipid particle, transports it through the aqueous phase while protected in a hydrophobic pocket, and brings it to an acceptor membrane or lipid particle. A glycolipid is a compound usually containing 1-4 linked monosaccharide residues joined by a glycosyl linkage to a lipid.
Identifier: GO:0017089
Synonyms: glycolipid carrier activity
Parent terms: is a lipid transfer activity
Child terms with annotated genes: cerebroside transfer activity (1)
Aspect: molecular function
Evidence codes: IEA electronic annotation; ISS sequence or structural similarity

Genes annotated directly (2):
- GLTP (glycolipid transfer protein): enables, ISS
- PLEKHA8 (pleckstrin homology domain containing A8): enables, IEA
